negative regulation of insulin secretion (GO:0046676)
Rattus norvegicus, miEAA, GO Annotations indirect mature

microRNAs (14):
rno-miR-103-3p, rno-miR-107-3p, rno-miR-124-3p, rno-miR-139-5p, rno-miR-19b-3p, rno-miR-25-3p, rno-miR-290, rno-miR-29a-3p, rno-miR-30a-5p, rno-miR-374-5p, rno-miR-494-3p, rno-miR-499-5p, rno-miR-92a-3p, rno-miR-9a-3p
